Curated Gene Ontology annotations of one organism
Evidence codes: EXP inferred from experiment; ISS sequence or structural similarity

nucleus (cellular component, GO:0005634)
- P86981 (Tissue- and phase-specific nuclear protein): located in, EXP PMID:10987369; located in, EXP PMID:3093296

plasma membrane (cellular component, GO:0005886)
- OPN4 (Melanopsin): located in, ISS

absorption of visible light (biological process, GO:0016038)
- RH2 (Rhodopsin): involved in, ISS

light absorption (biological process, GO:0016037)
- RH2: involved in, ISS

mRNA stabilization (biological process, GO:0048255)
- H9D2D4 (Glucagon / GIP / secretin / VIP family domain-containing protein): involved in, ISS

prolactin secretion (biological process, GO:0070459)
- H9D2D4: involved in, ISS

Organism: Podarcis siculus
